nuclear replication fork
Xenopus tropicalis, Gene Ontology annotations

The Y-shaped region of a nuclear replicating DNA molecule, resulting from the separation of the DNA strands and in which the synthesis of new strands takes place. Also includes associated protein complexes.

Identifier: GO:0043596
Parent terms: is a replication fork; part of nuclear chromosome
Child terms with annotated genes: replication fork protection complex (2); nuclear replisome (10)
Aspect: cellular component
Evidence codes: IBA biological aspect of ancestor

Genes annotated directly: is active in, IBA (7):
etaa1, LOC101735078, mms22l, smarcal1, tonsl, wdhd1, zranb3

Further genes annotated to more specific terms (12):
pola1, pola2, pold1, pold2, pold3, prim1, prim2, rpa1, rpa2, rpa3, timeless, tipin
